Disease: aortic atherosclerosis
Species: Homo sapiens
Database: Alliance of Genome Resources disease annotations
Description: An atherosclerosis of the aorta.
Identifier: DOID:10230
Synonyms: atherosclerosis of aorta
Parent terms: is a atherosclerosis; is a aortic disease
Evidence codes: IDA direct assay; IEA electronic annotation; IEP expression pattern

Associated genes (11):
- ICAM1 (intercellular adhesion molecule 1): marker via orthology, IEA based on Icam1 (Rno)
- PPBP (pro-platelet basic protein): marker, IEP PMID:17045893
- VCAM1 (vascular cell adhesion molecule 1): marker via orthology, IEA based on Vcam1 (Rno)
- EDN1 (endothelin 1): implicated, IDA PMID:32533834
- IL33 (interleukin 33): marker, IEP PMID:31043075
- LDLR (low density lipoprotein receptor): implicated via orthology, IEA based on Ldlr (Rno)
- APOE (apolipoprotein E): implicated via orthology, IEA based on Apoe (Rno)
- CAPN1 (calpain 1): marker via orthology, IEA based on Capn1 (Rno)
- MYOCD (myocardin): marker, IEP PMID:33035679
- ABCA1 (ATP binding cassette subfamily A member 1): marker, IEP PMID:33035679
- SELE (selectin E): marker via orthology, IEA based on Sele (Rno)
